# adenine nucleotide transport

Organism: Homo sapiens
Source: Harmonizome dataset GO Biological Process Annotations 2025
Set type: biological process
Association: gene-biological process associations from curated gene annotations
Measurement: association by literature curation

The directed movement of adenine nucleotides, ATP, ADP, and/or AMP, into, out of or within a cell, or between cells, by means of some agent such as a transporter or pore. (Gene Ontology, GO_0051503)

Genes (25):
- SLC25A41 (solute carrier family 25 member 41)
- LRRC8C (leucine rich repeat containing 8 VRAC subunit C)
- ABCC4 (ATP binding cassette subfamily C member 4 (PEL blood group))
- SLC25A4 (solute carrier family 25 member 4)
- LRRC8B (leucine rich repeat containing 8 VRAC subunit B)
- SLC25A25 (solute carrier family 25 member 25)
- SLC25A5 (solute carrier family 25 member 5)
- ABCC6 (ATP binding cassette subfamily C member 6)
- SLC46A2 (solute carrier family 46 member 2)
- SLC25A23 (solute carrier family 25 member 23)
- CALHM3 (calcium homeostasis modulator 3)
- ABCC5 (ATP binding cassette subfamily C member 5)
- LRRC8E (leucine rich repeat containing 8 VRAC subunit E)
- SLC35B3 (solute carrier family 35 member B3)
- PANX1 (pannexin 1)
- LRRC8D (leucine rich repeat containing 8 VRAC subunit D)
- SLC25A17 (solute carrier family 25 member 17)
- SLC35B2 (solute carrier family 35 member B2)
- SLC25A42 (solute carrier family 25 member 42)
- SHOC2 (SHOC2 leucine rich repeat scaffold protein)
- LRRC8A (leucine rich repeat containing 8 VRAC subunit A)
- SLC17A9 (solute carrier family 17 member 9)
- SLC25A24 (solute carrier family 25 member 24)
- SLC19A1 (solute carrier family 19 member 1)
- CALHM1 (calcium homeostasis modulator 1)

Link: http://amigo.geneontology.org/amigo/term/GO:0051503
